# wing disc dorsal compartment

Organism: Drosophila melanogaster
Source: Alliance of Genome Resources curated wild-type expression

The dorsal compartment of the wing disc.

Genes expressed here (11):
- ap (apterous): (wandering third instar larval stage, in situ reporter) PMID:10446264; (first instar larval stage, in situ reporter) PMID:23479629; 5 more
- Bx (Beadex): (third instar larval stage, in situ reporter) PMID:20226779; (larval stage, in situ reporter) PMID:24173801; 2 more
- caps (capricious): (third instar larval stage, immunohistochemistry) PMID:12062091
- Chi (Chip): (early third instar larval stage, immunohistochemistry) PMID:26738424
- fng (fringe): (wandering third instar larval stage, in situ reporter) PMID:25840432
- Rbfox1 (RNA-binding Fox protein 1): (wandering third instar larval stage, RNA in situ) PMID:15533826; (wandering third instar larval stage, in situ reporter) PMID:15533826
- salm (spalt major): (third instar larval stage, immunohistochemistry) PMID:12062091
- salr (spalt-related): (third instar larval stage, immunohistochemistry) PMID:12062091
- Ser (Serrate): (second instar larval stage, immunohistochemistry) PMID:9716725; (third instar larval stage, in situ reporter) PMID:9716725; 2 more
- spg (sponge): (third instar larval stage, immunohistochemistry) PMID:25311449
- zfh2 (Zn finger homeodomain 2): (larval stage, in situ reporter)

Identifier: FBbt:00111536
Parent terms: is a dorsal thoracic disc dorsal compartment; part of wing disc
